# AP-4 adaptor complex

Organism: Dictyostelium discoideum
Source: Gene Ontology annotations
Aspect: cellular component
Evidence codes: IBA biological aspect of ancestor; ISS sequence or structural similarity

An AP-type membrane coat adaptor complex that consists of beta4, epsilon, mu4 and sigma4 subunits and is found associated with membranes in the trans-Golgi network; it is not clear whether AP-4 forms clathrin coats in vivo.

Genes annotated directly (2):
- ap4e1 (adaptin N-terminal domain-containing protein): part of, IBA
- apm4 (clathrin-adaptor medium chain AP-4): part of, IBA; ISS PMID:11179674

Identifier: GO:0030124
Parent terms: is a AP-type membrane coat adaptor complex
